Gene set: BIOCARTA_FREE_PATHWAY
Species: Homo sapiens
Database: MSigDB 2026.2.Hs, BioCarta pathways
Description: Free Radical Induced Apoptosis. Oxidative stress is one factor that can trigger programmed cell death. Activated neutrophils responding to inflammatory stimulation produce reactive oxygen species like superoxide free radicals to kill invading bacteria, but these reactive oxygen species can also attack endothelial cells lining the vascular wall and trigger apoptosis. Endothelial cells also produce reactive oxygen species inside the cell that can contribute to oxidative stress and apoptosis, such as during reperfusion injury following ischemia. Superoxide dismutase (SOD) converts highly reactive and damaging superoxide free radicals to peroxides that are less reactive than superoxide but stimulate apoptosis. The glutathione (GSH) peptide reducing agent removes toxic metabolites and repairs damage created by reactive oxygen species. Glutathione peroxidase (GPx), for example, removes peroxides using glutathione as a reducing agent, and glutathione reductase (GSR) regenerates reduced glutathione. Inside the endothelial cell peroxide can be converted to hydroxyl ions in the presence of iron. Peroxides and hydroxyl radicals activate NF-kB and activate expression of inflammatory genes including adhesion molecules, TNF and IL-8. The apoptotic response of endothelial cells to oxidative stress may be involved in the development and progression of atherosclerosis.

Members (10):
CXCL8, GPX1, GSR, GSS, NFKB1, NOX1, RELA, SOD1, TNF, XDH
